microRNA set: protein kinase activator activity
Species: Homo sapiens
Database: miEAA, miRPathDB GO Molecular function mature

microRNAs (15):
- hsa-let-7c-3p
- hsa-let-7g-3p
- hsa-miR-1276
- hsa-miR-133b
- hsa-miR-1915-5p
- hsa-miR-27a-3p
- hsa-miR-27b-3p
- hsa-miR-3115
- hsa-miR-422a
- hsa-miR-4304
- hsa-miR-4700-3p
- hsa-miR-4732-5p
- hsa-miR-490-5p
- hsa-miR-548e-3p
- hsa-miR-639
